GO term: mitochondrial inner membrane fusion
Species: Bos taurus
Database: Gene Ontology annotations
Description: The membrane organization process that joins two mitochondrial inner membranes to form a single membrane.
Identifier: GO:1990627
Synonyms: mitochondrion inner membrane fusion
Parent terms: is a inner mitochondrial membrane organization; part of mitochondrial fusion
Aspect: biological process
Evidence codes: IEA electronic annotation

Genes annotated directly (1):
- MIMS1 (mitochondrial inner membrane scaffold 1): involved in, IEA
